Gene list: Decreased Birth Body Size MP:0009703
Species: Mus musculus
Database: Enrichr library MGI Mammalian Phenotype Level 4 2024
Set type: genes associated with a phenotype
Resource: http://www.informatics.jax.org/

Genes (137):
- Abhd5 (abhydrolase domain containing 5)
- Arhgef28 (Rho guanine nucleotide exchange factor 28)
- Arid1b (AT-rich interaction domain 1B)
- Baz1b (bromodomain adjacent to zinc finger domain, 1B)
- Bbs1 (Bardet-Biedl syndrome 1)
- Bbs2 (Bardet-Biedl syndrome 2)
- Bbs4 (Bardet-Biedl syndrome 4)
- Bbs7 (Bardet-Biedl syndrome 7)
- Bcl11b (B cell leukemia/lymphoma 11B)
- Bnc2 (basonuclin zinc finger protein 2)
- Bpnt2 (3'(2'), 5'-bisphosphate nucleotidase 2)
- Brca2 (breast cancer 2, early onset)
- Casp9 (caspase 9)
- Chd2 (chromodomain helicase DNA binding protein 2)
- Chmp1a (charged multivesicular body protein 1A)
- Chuk (conserved helix-loop-helix ubiquitous kinase)
- Clic4 (chloride intracellular channel 4)
- Cnot3 (CCR4-NOT transcription complex, subunit 3)
- Copb2 (COPI coat complex subunit beta 2)
- Cyld (CYLD lysine 63 deubiquitinase)
- Dact1 (dishevelled-binding antagonist of beta-catenin 1)
- Dhcr7 (7-dehydrocholesterol reductase)
- Dhrs3 (dehydrogenase/reductase 3)
- Dmtf1 (cyclin D binding myb like transcription factor 1)
- Dnajb9 (DnaJ heat shock protein family (Hsp40) member B9)
- Dock1 (dedicator of cytokinesis 1)
- Dse (dermatan sulfate epimerase)
- Dsg4 (desmoglein 4)
- Dym (dymeclin)
- Ehmt1 (euchromatic histone methyltransferase 1)
- Epas1 (endothelial PAS domain protein 1)
- Ercc1 (excision repair cross-complementing rodent repair deficiency, complementation group 1)
- Fanci (Fanconi anemia, complementation group I)
- Fat4 (FAT atypical cadherin 4)
- Fbxl12 (F-box and leucine-rich repeat protein 12)
- Fbxo38 (F-box protein 38)
- Fgf18 (fibroblast growth factor 18)
- Fgfr2 (fibroblast growth factor receptor 2)
- Fgfrl1 (fibroblast growth factor receptor-like 1)
- Fkrp (fukutin related protein)
- Foxi3 (forkhead box I3)
- Foxj1 (forkhead box J1)
- Gba1 (glucosylceramidase beta 1)
- Glg1 (golgi apparatus protein 1)
- Gnas (GNAS complex locus)
- Gphr (golgi pH regulator)
- Greb1 (gene regulated by estrogen in breast cancer protein)
- Gsc (goosecoid homeobox)
- Hat1 (histone aminotransferase 1)
- Hdac2 (histone deacetylase 2)
- Hnrnpd (heterogeneous nuclear ribonucleoprotein D)
- Hsd17b2 (hydroxysteroid (17-beta) dehydrogenase 2)
- Ift25 (intraflagellar transport 25)
- Ift80 (intraflagellar transport 80)
- Igf2 (insulin-like growth factor 2)
- Ilf3 (interleukin enhancer binding factor 3)
- Ilk (integrin linked kinase)
- Irs2 (insulin receptor substrate 2)
- Jak1 (Janus kinase 1)
- Kcnj13 (potassium inwardly-rectifying channel, subfamily J, member 13)
- Kdm6a (lysine (K)-specific demethylase 6A)
- Kif1a (kinesin family member 1A)
- Kmt2a (lysine (K)-specific methyltransferase 2A)
- Lamp2 (lysosomal-associated membrane protein 2)
- Llgl2 (LLGL2 scribble cell polarity complex component)
- Lrp6 (low density lipoprotein receptor-related protein 6)
- Lztfl1 (leucine zipper transcription factor-like 1)
- Mad2l2 (MAD2 mitotic arrest deficient-like 2)
- Micu1 (mitochondrial calcium uptake 1)
- Mir127 (microRNA 127)
- Mnt (max binding protein)
- Mycbp2 (MYC binding protein 2, E3 ubiquitin protein ligase)
- Nabp2 (nucleic acid binding protein 2)
- Ncoa6 (nuclear receptor coactivator 6)
- Nek1 (NIMA (never in mitosis gene a)-related expressed kinase 1)
- Nes (nestin)
- Nipbl (NIPBL cohesin loading factor)
- Myc (Myc proto-oncogene, bHLH transcription factor)
- Opa3 (optic atrophy 3)
- Pappa (pregnancy-associated plasma protein A)
- Pax6 (paired box 6)
- Pax7 (paired box 7)
- Pdpk1 (3-phosphoinositide dependent protein kinase 1)
- Pds5a (PDS5 cohesin associated factor A)
- Pds5b (PDS5 cohesin associated factor B)
- Pex7 (peroxisomal biogenesis factor 7)
- Pfdn1 (prefoldin 1)
- Pik3cb (phosphatidylinositol-4,5-bisphosphate 3-kinase catalytic subunit beta)
- Pikfyve (phosphoinositide kinase, FYVE type zinc finger containing)
- Pkdcc (protein kinase domain containing, cytoplasmic)
- Pknox1 (Pbx/knotted 1 homeobox)
- Pogz (pogo transposable element with ZNF domain)
- Pomgnt2 (protein O-linked mannose beta 1,4-N-acetylglucosaminyltransferase 2)
- Ppp1r15b (protein phosphatase 1, regulatory subunit 15B)
- Ptp4a2 (protein tyrosine phosphatase 4a2)
- Pygo2 (pygopus 2)
- Rabl3 (RAB, member RAS oncogene family-like 3)
- Rad23b (RAD23 homolog B, nucleotide excision repair protein)
- Rasa3 (RAS p21 protein activator 3)
- Rfx3 (regulatory factor X, 3 (influences HLA class II expression))
- Rnaseh2b (ribonuclease H2, subunit B)
- Rnd3 (Rho family GTPase 3)
- Ror2 (receptor tyrosine kinase-like orphan receptor 2)
- Rpl5 (ribosomal protein L5)
- Runx2 (runt related transcription factor 2)
- Ryr1 (ryanodine receptor 1, skeletal muscle)
- Scn1a (sodium channel, voltage-gated, type I, alpha)
- Shox2 (SHOX homeobox 2)
- Slc10a7 (solute carrier family 10 (sodium/bile acid cotransporter family), member 7)
- Slc17a6 (solute carrier family 17 (sodium-dependent inorganic phosphate cotransporter), member 6)
- Slc18a2 (solute carrier family 18 (vesicular monoamine), member 2)
- Slc34a1 (solute carrier family 34 (sodium phosphate), member 1)
- Slc4a2 (solute carrier family 4 (anion exchanger), member 2)
- Slc4a4 (solute carrier family 4 (anion exchanger), member 4)
- Slc7a7 (solute carrier family 7 (cationic amino acid transporter, y+ system), member 7)
- Smad7 (SMAD family member 7)
- Smarcad1 (SNF2 related chromatin remodeling ATPase with DExD box 1)
- Snap29 (synaptosomal-associated protein 29)
- Sox17 (SRY (sex determining region Y)-box 17)
- Sp3 (trans-acting transcription factor 3)
- Srsf5 (serine and arginine-rich splicing factor 5)
- Stim1 (stromal interaction molecule 1)
- Stxbp3 (syntaxin binding protein 3)
- Syne1 (spectrin repeat containing, nuclear envelope 1)
- Tbx18 (T-box18)
- Tcf7l2 (transcription factor 7 like 2, T cell specific, HMG box)
- Tet1 (tet methylcytosine dioxygenase 1)
- Tex19.1 (testis expressed gene 19.1)
- THUMPD3-AS1
- Ubr4 (ubiquitin protein ligase E3 component n-recognin 4)
- Uros (uroporphyrinogen III synthase)
- Usf2 (upstream transcription factor 2)
- Wdfy3 (WD repeat and FYVE domain containing 3)
- Yy1 (YY1 transcription factor)
- Zdhhc16 (zinc finger, DHHC domain containing 16)
- Zfp462 (zinc finger protein 462)
- Zswim8 (zinc finger SWIM-type containing 8)
